Organism: Homo sapiens
Source: Enrichr library Rummagene signatures
Set type: gene sets mined from supplementary tables of open-access papers
Resource: https://rummagene.com/

Labelled up (553):
USP46 GAPDH EZR KLRC1 CRIM1 RAB11FIP4 PTP4A1 ISCA1 PUM1 ITGB1 PKN1 MED9 CPSF6 BANK1 CHRDL1 CDS1 MFAP5 BMI1 ZNF136 PXMP2 NIP7 UGT2B10 CCNE1 GATM HMG20B
NAP1L3 PTGER3 AK2 NKTR SEPTIN7 PBK MTMR4 CCND2 EZH2 NPM1 AP1G1 BUB3 ADARB2 ANP32A FUT8 IRF6 AKR1C4 ATP2C1 TNFRSF1B WNT5A DFFB ZNF267 GDF3 SERPING1 SORD
TCF3 ARHGAP19 TTLL2 RMI1 TM9SF1 MAX SMARCA4 BTG3 PMVK PAK2 PRPF40A CEBPD CLDN4 RGS11 CXCR6 ZMYM4 FOLR1 PSPC1 ANP32CP ME1 SEC31A GATA6 GAS7 LARP4B MED24
SYK MNS1 GABRA6 OR1E3 SSR1 UGT2B28 MAPK9 ETS2 PRPS1 TRIOBP VDAC1 METTL5 TECPR2 OR1E1 POLR3F PTEN KLRC4 CEP350 USP31 TMPRSS3 TOB1 DAB2 EIF1 MRPS16 SLC6A20
POF1B SP110 AKR1C2 GRIP2 GRIN2A ADAM28 CRYZL1 IGF1R TSC22D3 ALAS1 SRPK1 FKBP1A PTPN4 YME1L1 IL6ST ALDH1A3 PDGFD NPAS3 YEATS4 CCT3 PHC3 IGFBP5 ANKRA2 UGT2B17 UNC5B
AMELX PELI2 PAIP1 PTGDR2 SLC31A1 ATP6V0E2 PAFAH2 SLC25A13 ARC PYGL MYO9B TBCD PLAA BTN1A1 MGAT3 SSRP1 MEIS2 RUNX1T1 AKR1C3 INHBB MED14 DAPK1 ABCG2 NRXN3 DKK3
UBE2I TOP2A CLDN15 SGCB C4B_2 LRBA SYNRG EIF4EBP2 IGFBP4 CDC14C SIX3 ID2 C7 MAK CDK7 HADH AKAP13 GABRB1 SPON1 PKNOX1 ASPM ANAPC13 FRMD4B MFHAS1 GAS1
PPIF ASB1 RETREG2 RPL36AL OTUB1 AQP3 BLOC1S1 TXNIP GNB5 SGPL1 NCOA6 MAOB DSP SPHK2 TSTD2 RPA2 TTLL5 KLF4 SORT1 THADA IPO4 HS3ST1 RHOG LINC02210-CRHR1 IFT74
ADGRG1 RGS2 MECOM SRGAP2 BCAS3 CDC42BPA UGT2B11 EHF ZMYM1 SLC60A2 NASP MYOZ2 SELPLG DDX31 IGFBP6 ZNF574 CLIC4 LEPROT SPA17 IFITM3 PRKY ID3 CD44 ANK3 MSRA
MED25 HMGA2 DLEU7 SYNPO2 HTRA1 GTPBP6 COPS3 BICD1 ZNF277 MEIS1 UCP2 ZNF670 HIVEP2 SLC35F2 DOK1 CREBBP MTERF1 NPEPPS ZMYND8 THEMIS2 ANK2 FOS ARF3 AKAP8 NUP205
MTMR3 C4A MCM3 DDX54 GGA2 DBI RAP2B DENND4B KCNJ8 HSP90AA1 S100A13 VEGFA UGT2B7 GALNT12 DLG1 UBE2E1 REPIN1 MAPRE3 TPST2 CALB1 SMS GALNT1 CCL24 DDX52 ARFGEF2
ESR1 AGO2 BCL2L13 HSP90AA4P CBLL2 PPP1CB PLA2G2E KLF10 ATXN3 USP14 SLC7A1 ANXA8L1 BIN1 ZNF354A GHRHR DNAJC6 SCG3 RPS27 PRPF6 COMMD3-BMI1 EPCAM CELF1 UPK3B C1R CD151
MCCC2 WDR13 ZNF124 GRSF1 HTATIP2 KDR CDC14B ANXA8 TSPYL1 AKR1C1 LAMC1 LAMB2 BPNT1 PEX7 TBCC UNC93A MAP2K1 TYMS PDLIM7 FER TYK2 RPL36A TIMP1 MTUS1 BNC1
AMELY TRAPPC12 MLF1 TSPYL6 LCN2 GADD45B PYGM PRKX ANK1 PRPF19 BCL11A CIB2 RMC1 RARS1 HFE B3GNT6 TNFRSF13B CPE RBBP6 MEP1A RAG2 RDH8 RARRES1 BCL2L1 IL17B
ISCU MACROH2A1 IER2 CBLL1 NR4A2 RNPEP NUP37 LRRC8B PPFIBP2 SEC23B LMTK1 HSPA1B RPS20 CFLAR KCNN4 ING1 NUMB PDCD6 YWHAH CD24 BCKDHB GARRE1 AMMECR1 SLF2 SBSPON
FKBP1C GNAS CELSR2 MAPT TTC4 ABI1 KPNB1 ST3GAL6 SNCA PINK1 ASRGL1 TMCO6 CLASP2 TOR1A MAP7 LCOR C4B DGCR8 TPM1 TUT4 HMGN1 EFEMP1 CELSR1 BMP1 PHLDA1
LAMC2 MCMBP TARDBP SQSTM1 OGDHL URB1 B3GALT2 PEA15 PPP3CC KCTD14 B4GALT4 BID NFIB LANCL2 BIRC5 VCP MTF2 UGT2B4 IL13RA1 STK26 WAPL PALM2AKAP2 ACVR2B ARHGAP8 FARP1
EPS8L2 ZBTB1 TPP2 NCK2 IDS CRHR1 BAX IFT81 CYP1A2 REEP1 EIF1B TRIM13 SELENOF HPS6 MNDA FOXJ3 GSE1 DOK5 ARPC2 HLF ART1 PTPN1 ST6GALNAC2 ZFTRAF1 EIF2AK1
RBM10 FKBP15 IPO9 ASTN2 RPF1 OGT GTPBP3 DSC3 BAZ2A MTHFS DHCR24 GPR183 PKP4 CASKIN2 GOLGA2 C2CD2 NAV2 SNAPC1 CP UBAP1 EFCAB14 SPTBN1 SEMA3C CISD1 PCNT
UBE2B SETD2 S100A14 PRC1 IFITM2 RRS1 SCNM1 VIPR2 UGT2B15 PYHIN1 AUTS2 SIGMAR1 WFDC2 MMP7 RIBC2 ARHGEF3 ENO1 ERBB4 LRIG1 SLC33A1 CNN3 HPN SORL1 MGRN1 SOS1
FYN LPP RACGAP1 KLK1 ALG6 TLE4 TFDP2 MAFK DCN UBC ZNF148 KCNMA1 ANXA11 MYB MCM5 GFPT1 MYO5C HLA-DMB PNMA1 AMT HEG1 DEPTOR LXN CRLF3 KRAS
FBXO38 NCOA3 RPGR FAM107A PDGFC CUEDC2 WAC APLP2 SOX9 RPL21 DUS4L TRPA1 NR4A1 HIF1AN C3 PSMB10 CHD5 MAPK1 FAM171A1 UQCRC1 BCL7B RPL27 ABHD11 HDHD5 CPD
XDH INSIG1 LSM4

Set: PMC2859950-pone.0010358.s005.xls-Imported Up-Ct-S txt-Unnamed 6
Study: PMC2859950
